# autoinhibitory

Organism: Homo sapiens
Source: Harmonizome dataset Phosphosite Textmining Biological Term Annotations
Set type: biological term
Association: protein-biological term associations by occurrence of biological term in abstracts of publications describing phosphosite on protein
Measurement: association by text-mining

Genes (78):
IRF3 SLN ARAF GGA1 CAMK2A SORL1 LIMK1 CACNB1 BRSK2 RAF1 BAD MYL9 FHOD1 MELK MAPK1 MAPK3 RPS6 CRK PAK5 AKT1 PAK6 PRKG2 LIMK2 VAMP7 ETS1
CAMKK2 LEPR PAK4 NOS3 PLCG1 SRC FMR1 SORT1 IGF1R CACNB2 MAPKAPK2 ABL1 TP53 DAPK3 WNK4 PTK2 PIP5K1C RPS6KB1 IRF5 CAMKK1 ARHGDIA CAMK2D CSF1R CAMK4 CERT1
FXR1 CAMK1 STK4 NCF1 WNK1 PTEN WASL CFL1 RPS6KB2 WAS RPS6KA5 STAT3 NEK6 PAK2 PAK1 CEBPB VAV1 ROCK2 GCH1 SLC4A4 PDPK1 PRKD1 PRKG1 RPS6KA4 NEK7
MAPK14 PRKCD BRAF
